Relations of Homo sapiens DLG1 in curated interaction databases, through Pathway Commons

DLG1 interacts with ACTA1 (HPRD) [PMID 9512503]; ACTN2 (BioGRID/HPRD) [PMID 12860415]; ADAM10 (IntAct/BioGRID) [PMID 17301176, 25036101]; ADAM17 (BIND/IntAct/BioGRID/HPRD) [PMID 12668732, 18930083]; ADAM22 (IntAct) [PMID 29144123, 30126976]; ADAMTS1 (BioGRID) [PMID 33961781]; ADGRA1 (IntAct) [PMID 24550280]; ADGRA2 (IntAct/BioGRID) [PMID 15021905, 24550280]; ADGRA3 (IntAct) [PMID 15021905, 24550280]; ADGRB1 (BioGRID) [PMID 23782696]; ADRA1D (IntAct) [PMID 26617989]; ADRB1 (HPRD) [PMID 16316992]; AFDN (BioGRID) [PMID 34079125]; AHCY (IntAct) [PMID 28877994]; AKAP5 (HPRD) [PMID 10939335]; AMOT (IntAct/BioGRID) [PMID 19615732]; ANO2 (IntAct) [PMID 29144123, 30126976]; ANO9 (IntAct) [PMID 21525870, 24550280]; APBA1 (BioGRID/HPRD) [PMID 14960569, 15024025, 33961781]; APC (IntAct) [PMID 23185543, 29144123, 30126976]; APOA1 (IntAct) [PMID 33845483]; ARF6 (BioGRID) [PMID 34079125]; ARHGEF16 (IntAct/BioGRID) [PMID 29144123, 30126976, 32203420]; ARHGEF26 (IntAct/BioGRID) [PMID 32203420]; ARL13B (BioGRID) [PMID 35844135].
DLG1 interacts with ARL14 (BioGRID) [PMID 35844135]; ASAP1 (IntAct) [PMID 16636290]; ATP2B2 (BIND/IntAct/BioGRID/HPRD) [PMID 11274188]; ATP2B4 (BIND/BioGRID/HPRD) [PMID 11274188, 12511555]; AXIN1 (IntAct) [PMID 22682247]; AXL (BioGRID) [PMID 35022314]; B3GAT1 (BioGRID) [PMID 34079125]; BCR (HPRD) [PMID 16825666]; BEGAIN (HPRD) [PMID 9756850]; BTRC (IntAct/BioGRID) [PMID 12902344]; C11orf52 (BioGRID) [PMID 34079125]; CACNG2 (BioGRID/HPRD) [PMID 11140673, 16637659]; CALHM3 (IntAct) [PMID 29144123, 30126976]; CALM1 (HPRD) [PMID 12189141]; CALM2 (HPRD) [PMID 12189141]; CALM3 (HPRD) [PMID 12189141]; CAMK2A (BioGRID/HPRD) [PMID 12933808]; CARMIL1 (BioGRID) [PMID 35831314]; CASK (BIND/IntAct/BioGRID/HPRD) [PMID 10993877, 12151521, 12351654, 14960569, 15024025, 15729360 and 3 more]; CAV1 (BioGRID) [PMID 34079125]; CCNF (BioGRID) [PMID 36114006]; CD1D (IntAct) [PMID 29144123, 30126976]; CDC42 (BioGRID) [PMID 31871319]; CDH1 (BioGRID) [PMID 25468996]; CERS2 (BioGRID) [PMID 33961781].
DLG1 interacts with CFTR (IntAct) [PMID 36012204]; CLDN4 (BioGRID) [PMID 36237976]; CNKSR2 (HPRD) [PMID 16637659]; CRHR1 (IntAct/BioGRID) [PMID 23576434, 29144123, 30126976]; CRIPT (IntAct/BioGRID/HPRD) [PMID 12070168, 18951956, 24550280]; CTBP2 (BioGRID) [PMID 30585266]; CTNNA1 (BioGRID/HPRD) [PMID 9512503]; CTNNB1 (BioGRID) [PMID 34079125]; CTNND2 (IntAct) [PMID 24550280, 29144123, 30126976]; CTTN (IntAct) [PMID 28877994]; CXADR (BioGRID) [PMID 34079125]; CYSLTR2 (IntAct) [PMID 21525870, 24550280, 26617989, 29144123, 30126976]; DCUN1D1 (IntAct) [PMID 24550280]; DEFB116 (IntAct) [PMID 29144123, 30126976]; DIRAS3 (BioGRID) [PMID 34079125]; DISC1 (IntAct/BioGRID) [PMID 29961565]; DLG2 (HPRD) [PMID 12351654]; DLG3 (IntAct/BioGRID/HPRD) [PMID 12351654, 26496610, 33961781]; DLGAP1 (BIND/BioGRID/HPRD) [PMID 9024696, 9115257, 9286858, 11060025, 15729360]; DLGAP2 (BioGRID) [PMID 33961781]; DLGAP3 (HPRD) [PMID 9115257]; DLGAP4 (BioGRID/HPRD) [PMID 9115257, 33961781]; DNAJC5 (BioGRID) [PMID 33957083]; DNAJC5B (BioGRID) [PMID 33957083]; DSCAM (IntAct) [PMID 35914814].
DLG1 interacts with DUSP10 (BioGRID) [PMID 28675297]; EBAG9 (BioGRID) [PMID 34079125]; EFCAB11 (BioGRID) [PMID 33961781]; EFNB3 (IntAct/BioGRID) [PMID 28514442, 33961781]; EPB41 (BioGRID/HPRD) [PMID 7937897]; EPB41L4A (BioGRID) [PMID 34079125]; EPHA4 (IntAct/BioGRID) [PMID 35384245]; EPHA5 (IntAct/BioGRID) [PMID 35384245]; EPHA7 (IntAct/BioGRID) [PMID 35384245]; ERBB4 (IntAct/BioGRID/HPRD) [PMID 12175853, 24550280]; ESR1 (IntAct/BioGRID) [PMID 31527615]; ESR2 (BioGRID) [PMID 29509190]; EVI5 (IntAct) [PMID 29144123, 30126976]; EXOC4 (IntAct) [PMID 24550280]; EZR (IntAct/BioGRID/HPRD) [PMID 11726633, 29568061, 34079125]; FAM163A (IntAct) [PMID 24550280]; FAM163B (IntAct) [PMID 24550280, 29144123, 30126976]; FAM20C (BioGRID) [PMID 32149426]; FLOT1 (BioGRID) [PMID 34079125]; FRMPD4 (IntAct) [PMID 24550280, 29144123, 30126976]; FZD4 (HPRD) [PMID 12067714]; FZD7 (HPRD) [PMID 12067714]; GDA (HPRD) [PMID 10595517]; GJA1 (BioGRID) [PMID 34079125]; GJB1 (BioGRID) [PMID 30401746].
DLG1 interacts with GJB7 (IntAct/BioGRID) [PMID 28514442]; GJD3 (BioGRID) [PMID 34079125]; GLB1 (BioGRID) [PMID 35831314]; GLS2 (HPRD) [PMID 16637659]; GNG13 (HPRD) [PMID 16473877]; GPRC5B (IntAct/BioGRID) [PMID 28514442]; GRIA1 (BioGRID/HPRD) [PMID 9677374, 11567040, 12933808, 23864692]; GRIK2 (BioGRID/HPRD) [PMID 9808460, 11279111]; GRIN1 (BioGRID) [PMID 23864692]; GRIN2A (BioGRID/HPRD) [PMID 8601796, 10336672, 12933808]; GRIN2B (IntAct/BioGRID/HPRD) [PMID 8601796, 11997254, 24550280, 29144123, 30126976, 35914814]; GRIN2C (IntAct) [PMID 29144123, 30126976]; GRIN2D (IntAct) [PMID 29144123, 30126976]; GSTT1 (IntAct) [PMID 7477295]; GUCY1A2 (IntAct/BioGRID/HPRD) [PMID 11572861, 29144123, 30126976]; HEATR5B (IntAct) [PMID 29144123, 30126976]; HNRNPL (BioGRID) [PMID 28611215]; HNRNPU (IntAct/BioGRID) [PMID 30021884]; HRAS (BioGRID) [PMID 30442766, 30639242]; HSPA12A (BioGRID) [PMID 33957083]; HSPA1A (BioGRID) [PMID 32687490]; HSPA1B (BioGRID) [PMID 32687490]; HSPA7 (BioGRID) [PMID 32687490]; HTR2A (BioGRID) [PMID 24989932]; HTR2C (IntAct) [PMID 29144123, 30126976].
DLG1 interacts with HUWE1 (BioGRID) [PMID 25147182]; IQSEC1 (IntAct) [PMID 24550280]; IQSEC2 (IntAct) [PMID 29144123, 30126976]; IRS1 (BioGRID) [PMID 35831314]; KCNA1 (HPRD) [PMID 7477295]; KCNA2 (HPRD) [PMID 7477295]; KCNA3 (IntAct/BioGRID/HPRD) [PMID 7477295, 9341123]; KCNA4 (IntAct/BioGRID/HPRD) [PMID 7477295, 8938729, 11997254, 12860415, 24550280, 33961781]; KCNA5 (IntAct/BioGRID/HPRD) [PMID 12970345, 16466689, 24550280]; KCNAB1 (HPRD) [PMID 9341123]; KCNC1 (BioGRID) [PMID 19213956]; KCNJ10 (HPRD) [PMID 9148889]; KCNJ12 (IntAct/BioGRID/HPRD) [PMID 11181181, 14960569, 15024025, 24550280]; KCNJ18 (IntAct) [PMID 29144123, 30126976]; KCNJ2 (IntAct/BioGRID/HPRD) [PMID 11181181, 29144123, 30126976, 32541000]; KCNJ4 (BioGRID/HPRD) [PMID 11181181, 14960569, 15024025]; KCNJ6 (BioGRID/HPRD) [PMID 10619846]; KCNK3 (IntAct) [PMID 36012204]; KHDRBS1 (BioGRID) [PMID 22745667]; KIF11 (DIP) [PMID 27240320]; KIF13B (IntAct/BioGRID/HPRD) [PMID 10859302]; KIF14 (BioGRID) [PMID 31586073]; KIF1B (IntAct/BioGRID/HPRD) [PMID 12097473, 24550280, 29395067]; KIF26B (IntAct/BioGRID) [PMID 26496610]; KRAS (BioGRID) [PMID 27684187, 30442766, 34079125].
DLG1 interacts with LAMP1 (IntAct/BioGRID) [PMID 29568061, 34079125]; LAMP2 (BioGRID) [PMID 34079125]; LAMP3 (BioGRID) [PMID 34079125]; LAMTOR1 (BioGRID) [PMID 34079125]; LCK (IntAct/BioGRID/HPRD) [PMID 9341123, 15699074, 25241761]; LIN7A (IntAct/BioGRID/HPRD) [PMID 14960569, 15024025, 24366813]; LIN7B (BioGRID) [PMID 33961781]; LIN7C (IntAct/BioGRID/HPRD) [PMID 14960569, 26186194, 28514442, 33961781]; LMNB1 (BioGRID) [PMID 35271311]; LRP2 (HPRD) [PMID 12713445]; LRRC1 (BioGRID/HPRD) [PMID 11440998]; LRRC3C (IntAct) [PMID 29144123, 30126976]; LYN (BioGRID) [PMID 34079125]; MAFB (BioGRID) [PMID 31822558]; MAP1A (BioGRID/HPRD) [PMID 9786987]; MAP2K2 (IntAct) [PMID 21615688]; MAP3K3 (IntAct) [PMID 14743216]; MAPK12 (IntAct/BioGRID/HPRD) [PMID 16637659, 25241761, 27416801, 29144123, 30126976]; MAPT (IntAct) [PMID 35063084]; MARCHF2 (BioGRID) [PMID 17980554]; MARCHF3 (IntAct) [PMID 24550280]; MARCKS (BioGRID) [PMID 34079125]; MAS1 (IntAct) [PMID 26617989]; MCC (IntAct) [PMID 29144123, 30126976]; MKRN2 (BioGRID) [PMID 32460013].
DLG1 interacts with MPP2 (IntAct/BioGRID/HPRD) [PMID 12351654, 28514442, 33961781]; MRPS34 (BIND/IntAct/HPRD) [PMID 12507520, 29144123, 30126976]; MTMR1 (IntAct) [PMID 29144123, 30126976]; MTMR2 (BioGRID) [PMID 25659891, 28675297]; MYO6 (HPRD) [PMID 12050163]; NAPA (IntAct) [PMID 28877994]; NAPG (IntAct) [PMID 28877994]; NET1 (IntAct/BioGRID) [PMID 17938206, 19586902, 24550280, 29144123, 30126976, 32203420]; NRAS (BioGRID) [PMID 30442766, 30639242]; NTRK1 (BioGRID) [PMID 25921289]; NTRK3 (IntAct/BioGRID) [PMID 35384245]; NUP50 (BioGRID) [PMID 35831314]; NUPR1 (BioGRID) [PMID 32780723]; NXPE2 (IntAct) [PMID 24550280]; OCLN (BioGRID) [PMID 34079125]; PABPN1 (IntAct) [PMID 29144123, 30126976]; PARD3 (BioGRID) [PMID 34079125]; PAX6 (HPRD) [PMID 16637659]; PBK (BIND/IntAct/BioGRID/HPRD) [PMID 10779557, 15729360]; PHGDH (IntAct) [PMID 28877994]; PHLPP1 (BioGRID) [PMID 33397691]; PIK3CA (IntAct/DIP) [PMID 25253337]; PIK3R1 (IntAct/DIP) [PMID 25253337]; PIK3R2 (IntAct/DIP) [PMID 25253337]; PKHD1 (BioGRID) [PMID 34079125].
DLG1 interacts with PKP4 (IntAct) [PMID 24550280, 29144123, 30126976]; PLAC8L1 (IntAct) [PMID 24550280]; PLEKHA7 (IntAct) [PMID 28877994]; PPP1CC (BioGRID) [PMID 30344098]; PRDM1 (IntAct/BioGRID) [PMID 28514442]; PRKN (IntAct/BioGRID/HPRD) [PMID 16637659, 25241761]; PRNP (IntAct/BioGRID) [PMID 29791485]; PRR5 (IntAct) [PMID 24550280, 29144123, 30126976]; PRRC1 (BioGRID) [PMID 35831314]; PSPC1 (BioGRID) [PMID 35271311]; PTEN (DIP/BioGRID/HPRD) [PMID 10646847, 11439092, 11707428, 27240320]; PTPRE (IntAct/BioGRID) [PMID 27880917]; PXN (IntAct) [PMID 12444549]; RAB11A (BioGRID) [PMID 34079125, 37232246]; RAB25 (BioGRID) [PMID 37232246]; RAB2A (BioGRID) [PMID 34079125]; RAB35 (BioGRID) [PMID 34079125]; RAB5A (BioGRID) [PMID 34079125]; RAB5C (BioGRID) [PMID 34079125]; RAB9A (BioGRID) [PMID 34079125]; RAC1 (BioGRID) [PMID 31871319]; RAC2 (BioGRID) [PMID 31871319]; RAC3 (BioGRID) [PMID 31871319]; RALBP1 (IntAct/BioGRID) [PMID 24550280, 29144123, 30126976, 31980649]; RAPSN (IntAct) [PMID 29144123, 30126976].
DLG1 interacts with RASSF6 (IntAct) [PMID 24550280]; RHOA (BioGRID) [PMID 31871319]; RHOB (BioGRID) [PMID 31871319, 34079125]; RHOC (BioGRID) [PMID 31871319]; RHOD (BioGRID) [PMID 31871319]; RHOF (BioGRID) [PMID 31871319]; RHOG (BioGRID) [PMID 31871319]; RHOH (BioGRID) [PMID 31871319]; RHOJ (BioGRID) [PMID 31871319]; RHOQ (BioGRID) [PMID 31871319]; RHOU (BioGRID) [PMID 31871319]; RHOV (BioGRID) [PMID 31871319]; RLIM (IntAct) [PMID 24550280]; RND1 (BioGRID) [PMID 31871319]; RND2 (BioGRID) [PMID 31871319]; RND3 (BioGRID) [PMID 31871319]; RNF144A (BioGRID) [PMID 29212245]; RNF146 (IntAct) [PMID 21799911]; RPN1 (IntAct) [PMID 28877994]; RPRD1B (IntAct) [PMID 28877994]; RPS6KA2 (IntAct) [PMID 29144123, 30126976]; RPSA (IntAct) [PMID 28877994]; RRBP1 (IntAct) [PMID 28877994]; RSPRY1 (IntAct) [PMID 28877994]; SAFB (IntAct) [PMID 28877994].
DLG1 interacts with SCN4A (HPRD) [PMID 16637659]; SCN5A (IntAct/HPRD) [PMID 16637659, 24550280]; SDC4 (IntAct) [PMID 28877994]; SEC13 (IntAct) [PMID 28877994]; SEC14L3 (IntAct) [PMID 29144123, 30126976]; SEC23A (IntAct) [PMID 28877994]; SEC23B (IntAct) [PMID 28877994]; SEC24C (IntAct) [PMID 28877994]; SEH1L (IntAct) [PMID 28877994]; SEMA4C (HPRD) [PMID 11134026]; SEMA7A (IntAct) [PMID 28877994]; SEPHS1 (IntAct) [PMID 28877994]; SEPTIN2 (IntAct) [PMID 28877994]; SEPTIN7 (IntAct) [PMID 28877994]; SERPINH1 (IntAct) [PMID 28877994]; SET (IntAct) [PMID 28877994]; SETD1A (IntAct) [PMID 28877994]; SF1 (IntAct) [PMID 28877994]; SFPQ (IntAct) [PMID 28877994]; SGF29 (IntAct) [PMID 28877994]; SGTA (IntAct) [PMID 28877994]; SH3GL1 (IntAct) [PMID 28877994]; SH3KBP1 (IntAct) [PMID 28877994]; SHKBP1 (IntAct) [PMID 28877994]; SIPA1L3 (IntAct) [PMID 28877994].
DLG1 interacts with SLBP (IntAct) [PMID 28877994]; SLC16A3 (IntAct) [PMID 29144123, 30126976]; SLC1A1 (IntAct) [PMID 29144123, 30126976]; SLC31A1 (BioGRID) [PMID 33961781]; SLCO1C1 (IntAct) [PMID 24550280]; SMN1 (IntAct) [PMID 28877994]; SMN2 (IntAct) [PMID 28877994]; SMTN (IntAct) [PMID 28877994]; SNRNP70 (IntAct) [PMID 28877994]; SNW1 (IntAct) [PMID 28877994]; SNX9 (IntAct) [PMID 28877994]; SORBS1 (IntAct) [PMID 28877994]; SORBS2 (IntAct) [PMID 28877994]; SPATA2 (BioGRID) [PMID 33961781]; SPINT1 (IntAct) [PMID 28877994]; SPTAN1 (IntAct) [PMID 28877994]; SPTBN1 (IntAct) [PMID 28877994]; SQSTM1 (IntAct) [PMID 28877994]; SRC (IntAct) [PMID 28877994]; SRP9 (BioGRID) [PMID 35271311]; SRRM2 (IntAct) [PMID 28877994]; SRRT (IntAct) [PMID 28877994]; SSBP2 (IntAct) [PMID 29144123, 30126976]; SSR1 (IntAct) [PMID 28877994]; SSTR1 (BioGRID) [PMID 18951956].
DLG1 interacts with STOML2 (IntAct) [PMID 28877994]; STON2 (IntAct) [PMID 28877994]; STX4 (BioGRID/HPRD) [PMID 18793635, 34079125]; STX6 (BioGRID) [PMID 34079125]; STX7 (BioGRID) [PMID 34079125]; SWSAP1 (IntAct) [PMID 31665741]; TANC1 (IntAct/HPRD) [PMID 15673434, 29144123, 30126976]; TBX15 (IntAct) [PMID 24550280]; TGFA (BioGRID) [PMID 18930083]; TGOLN2 (IntAct/BioGRID) [PMID 29568061]; TIAM1 (IntAct) [PMID 35914814]; TJAP1 (BioGRID) [PMID 11602598]; TLK2 (HPRD) [PMID 15021905]; TMEM17 (IntAct/BioGRID) [PMID 26638075]; TMEM178A (IntAct) [PMID 29144123, 30126976]; TPBGL (IntAct) [PMID 29144123, 30126976]; TRIM67 (BioGRID) [PMID 36215168]; TUBA1A (IntAct) [PMID 27291054]; TUBB3 (IntAct) [PMID 27291054]; TULP4 (BioGRID) [PMID 33961781]; UBASH3A (IntAct) [PMID 35914814]; UBE3A (IntAct/BioGRID) [PMID 12444549, 16482544, 24550280]; VANGL1 (IntAct) [PMID 29144123, 30126976]; VANGL2 (IntAct) [PMID 29144123, 30126976]; WAS (HPRD) [PMID 15699074].
DLG1 interacts with WDR20 (IntAct) [PMID 29144123, 30126976]; WNT3A (HPRD) [PMID 12067714]; WWC1 (BioGRID) [PMID 28720576]; ZFPL1 (BioGRID) [PMID 34079125]; ZMPSTE24 (HPRD) [PMID 11602598]; ZMYM1 (IntAct) [PMID 25852190]; ZRANB1 (BioGRID) [PMID 35944360]; ZSCAN30 (IntAct) [PMID 24550280]; ZSWIM7 (IntAct) [PMID 31665741].
DLG1 is in a complex with ADRB1 (CORUM) [PMID 17170109]; AKAP5 (CORUM) [PMID 17170109]; APBA1 (CORUM) [PMID 11865057]; CASK (CORUM) [PMID 11865057]; LIN7A (CORUM) [PMID 11865057, 17237226]; LIN7C (CORUM) [PMID 17237226]; LLGL1 (IntAct) [PMID 14681455, 23397623, 32411799, 32697665]; LLGL2 (IntAct) [PMID 14681455, 23397623, 32411799]; MPP7 (CORUM) [PMID 17237226]; PRKAR2A (CORUM) [PMID 17170109]; SCRIB (IntAct) [PMID 14681455, 23397623, 32411799, 32697665].